Organism: Homo sapiens
Source: Harmonizome dataset COMPARTMENTS Experimental Protein Localization Evidence Scores 2025
Set type: cellular component
Association: protein-cellular component associations by integrating evidence from experimental studies
Measurement: association by data aggregation

Genes (56):
- TSPOAP1 (TSPO associated protein 1)
- ITFG1 (integrin alpha FG-GAP repeat containing 1)
- RSBN1L (round spermatid basic protein 1 like)
- TMEM131 (transmembrane protein 131)
- ADCY8 (adenylate cyclase 8)
- GPR180 (G protein-coupled receptor 180)
- ZNF189 (zinc finger protein 189)
- CCT8 (chaperonin containing TCP1 subunit 8)
- DOK6 (docking protein 6)
- ARHGAP35 (Rho GTPase activating protein 35)
- TRIM66 (tripartite motif containing 66)
- FAIM2 (Fas apoptotic inhibitory molecule 2)
- ABI1 (abl interactor 1)
- ERMARD (ER membrane associated RNA degradation)
- XRN2 (5'-3' exoribonuclease 2)
- KIRREL1 (kirre like nephrin family adhesion molecule 1)
- PRPF40B (pre-mRNA processing factor 40B)
- ZFP69 (ZFP69 zinc finger protein)
- IRF2BP1 (interferon regulatory factor 2 binding protein 1)
- NR2C1 (nuclear receptor subfamily 2 group C member 1)
- UNC13B (unc-13 homolog B)
- ZNF449 (zinc finger protein 449)
- VIL1 (villin 1)
- MTMR3 (myotubularin related protein 3)
- JAZF1 (JAZF zinc finger 1)
- IRS2 (insulin receptor substrate 2)
- TPGS1 (tubulin polyglutamylase complex subunit 1)
- SIPA1L2 (signal induced proliferation associated 1 like 2)
- SFMBT2 (Scm like with four mbt domains 2)
- CALN1 (calneuron 1)
- WDR37 (WD repeat domain 37)
- EEF2 (eukaryotic translation elongation factor 2)
- ZNHIT6 (zinc finger HIT-type containing 6)
- LIN28B (lin-28 RNA binding posttranscriptional regulator B)
- RTL5 (retrotransposon Gag like 5)
- PGM3 (phosphoglucomutase 3)
- GIT1 (GIT ArfGAP 1)
- SEC62 (SEC62 preprotein translocation factor)
- CHCHD7 (coiled-coil-helix-coiled-coil-helix domain containing 7)
- MVB12A (multivesicular body subunit 12A)
- DYNC1I2 (dynein cytoplasmic 1 intermediate chain 2)
- FZR1 (fizzy and cell division cycle 20 related 1)
- ACVR1C (activin A receptor type 1C)
- SLFN11 (schlafen family member 11)
- ENTREP2 (endosomal transmembrane epsin interactor 2)
- URB2 (URB2 ribosome biogenesis homolog)
- BTN3A1 (butyrophilin subfamily 3 member A1)
- UXT (ubiquitously expressed prefoldin like chaperone)
- PFDN5 (prefoldin subunit 5)
- SYNE2 (spectrin repeat containing nuclear envelope protein 2)
- FGF5 (fibroblast growth factor 5)
- DBF4B (DBF4B-CDC7 kinase regulatory subunit)
- POLD1 (DNA polymerase delta 1, catalytic subunit)
- MLST8 (MTOR associated protein MLST8)
- CABIN1 (calcineurin binding protein 1)
- ANOS1 (anosmin 1)

Set: Aggresome
An inclusion body formed by dynein-dependent retrograde transport of an aggregated protein on microtubules. (Gene Ontology, GO_0016235)
Link: http://purl.obolibrary.org/obo/GO_0016235
